ostium primum atrial septal defect
Mus musculus (genes given as human orthologs), Harmonizome dataset MPO Gene-Phenotype Associations

An ostium primum atrial septal defect is located in the most anterior and inferior aspect of the atrial septum. The ostium primum refers to an anterior and inferior opening (ostium) within the septum primum, which divides the rudimentary atrium during fetal development. The ostium primum is normally sealed by fusion of the superior and inferior endocardial cushions around 5 weeks' gestation. Ostium primum defects result from a failure of the fusion of the embryologic endocardial cushion and septum primum. (Human Phenotype Ontology, HP_0010445)

Link: http://www.informatics.jax.org/searches/Phat.cgi?id=MP:0010404
Set type: phenotype
Association: gene-phenotype associations from phenotyping studies of knockout mice
Measurement: association by various assays depending on phenotype

Genes (12):
- CITED2 (Cbp/p300 interacting transactivator with ED-rich tail 2)
- FBLN1 (fibulin 1)
- ZFPM2 (zinc finger protein, FOG family member 2)
- FLNA (filamin A)
- GJA5 (gap junction protein alpha 5)
- EPHA3 (EPH receptor A3)
- RYR1 (ryanodine receptor 1)
- CCN1 (cellular communication network factor 1)
- TBX5 (T-box transcription factor 5)
- BMP4 (bone morphogenetic protein 4)
- TLL1 (tolloid like 1)
- TGFB2 (transforming growth factor beta 2)
